Organism: Homo sapiens
Source: miEAA, miRPathDB GO Cellular component mature

microRNAs (1):
- hsa-miR-7851-3p

microRNA set: PCSK9-LDLR complex
